Organism: Homo sapiens
Source: Harmonizome dataset Pathway Commons Protein-Protein Interactions
Set type: interacting protein
Association: protein-protein associations from low-throughput or high-throughput protein-protein interaction data
Measurement: association by data aggregation

Genes (887):
ATP5F1B, FHOD1, TUBG1, IGF2BP1, TUT4, ARID1A, KRT16, RPS16, REL, GAPDH, SQSTM1, FASN, RPS11, NELFCD, CUL1, PLEC, RTCB, GPC6, KIF27, PABPN1, DDX24, RRP1, SMCHD1, ACTB, HSP90AA2P,
THOC6, ILK, SERBP1, RPS6KB2, TSR2, FAU, DYNC1LI2, YAE1, RPL14, RIF1, U2AF1, RBM45, CDC23, ARF5, KRT6A, FANCI, XRCC6, TXN, RBM4, HNRNPH2, GTF3C3, PDXK, TSG101, CLTC, SNRPE,
TAF12, DNM2, CPNE3, GATAD2B, CUL3, RASSF8, PRKAG1, RACGAP1, UPF2, BABAM1, HIRA, PDCD6IP, SRSF2, IRGQ, PIK3R4, GSDME, ATRX, PURA, DSG4, RBMX, CTPS1, FEN1, SMARCA5, HNRNPC, P4HB,
IPO5, DOCK1, RIOK1, EEF2, FUS, DDX5, RPL36, TUBB1, SMC3, GTPBP4, HSPA4L, MYH9, TP53BP2, RPS6, MSH6, SF3A1, MARS1, COPS3, HADHA, PLOD3, HNRNPU, CCNT1, UNC45A, EXOSC6, SF3B1,
RPL34, DYNC1LI1, SSB, GTF3C1, ARG1, CKAP5, HSPD1, INTS3, AQR, PBRM1, PABPC1, TCP1, NCAPH, CAPZB, SMC1A, ACAT1, DOCK2, MAP1B, SMARCD2, CSK, KPNA1, LRWD1, SS18, TOX4, PEBP1,
TUBGCP3, NCAPG, SMARCAD1, SMARCA4, BCL9L, ZNF326, HSPA8, ANLN, BCL7A, EFTUD2, CALR, PRKCI, IMPDH2, RPS20, RBMXL2, C18orf32, CHD7, ARID2, KRT24, HSP90AB1, HSP90B1, KRT10, EIF3L, EXOC1, SSBP1,
HSP90AA1, USP39, NELFB, HYOU1, ORC2, HSPA6, SRP19, EXOSC10, RPL30, KRT76, EPS8L2, KRT77, KRT75, POLR2E, ETF1, SEH1L, RANBP6, SRP72, CNOT1, BAZ1A, MATR3, SYMPK, YBX3, POLR2A, PPP3CB,
MYO15B, RPS17, RPL24, YWHAH, HDAC1, PPP2R1A, PSMC2, TUBB4B, PKP1, NUP37, GCN1, HNRNPA3, AHNAK, CDK9, GULP1, PAK4, KMT2D, SERPINB3, RPL23, STIP1, RPS10, ACTBL2, SMARCE1, ENAH, PSPC1,
CCT8, YAP1, PDCD6, KIF2C, SPTAN1, BCL2L2-PABPN1, RAE1, KHDRBS1, NEDD4, DUT, BLM, MORF4L2, DIDO1, CHD8, SMC2, OXSR1, RPL22, RPL10L, RPL28, PRPH, NCAPD2, RPTN, S100A9, RPL10A, PCMT1,
INTS13, EEF1A2, TRUB1, NUP153, RPL4, CDC5L, RPL18, FTSJ3, BUB3, RPS2, APBB1IP, HNRNPH1, COPG1, MAD1L1, ATG7, UBC, BCL7B, WAPL, RFC2, CCT5, XPO6, NOC3L, LRRC47, PYGL, GM2A,
EPRS1, PPIA, PSMD12, SRRM2, VIM, FHL2, NOP2, GFAP, NUP155, COPB2, DDX18, CKB, CCNB1, KPNA2, PRDX4, AAMP, DDX39A, U2AF2, ADNP, CPSF1, NOM1, LRRC40, MTPN, RBBP4, TWF1,
KRT6B, CHD3, NSF, GARS1, MPP2, DDX19A, RELA, SEPTIN9, HSPA5, PELP1, SRSF11, COPA, RPL10, PHF10, RFC4, TRIP12, SNRPD1, ESRRG, THOC1, RPL6, CPSF7, PHGDH, TIAL1, NFKB1, HSD17B10,
ACTR2, BRD8, RAD50, BZW2, FERMT1, BMI1, FUBP1, KRT6C, UCHL5, OLA1, ATR, TEAD3, CLP1, MAGED2, SUGT1, NUP88, LARP1, SRSF4, HNRNPM, RPS15A, ACTR1A, PLRG1, PSMC4, GPI, CCT6A,
SNRPB2, SSR4, EIF4A1, HLTF, PCF11, TAOK1, EIF4G2, RBM10, H1-10, PCBP2, BRIX1, PICALM, SNRPA, PRDX3, SNRNP70, MIF, NR2F2, MBD3, SRSF1, MAP2K2, SMC4, BUB1, NUF2, INTS12, YBX1,
RFC3, ATM, WDR5, WDR18, RALY, KDM1A, SERPINH1, EWSR1, NCOR1, GUCY2F, VPS33B, PFKM, PSMD11, AURKB, CSE1L, CTNNA1, ALDH3A2, DCTN1, MDN1, SHROOM3, RPL21, EPPK1, EXOC5, ATP5F1A, MOV10,
NUDC, RPS18, DYNC1H1, PSMD2, RPL3, TGM1, CSTA, POLD1, AAK1, DMAP1, UBE2N, EIF3I, DIAPH3, DHX36, EIF3E, AMOTL1, PPP1CC, SNRPF, ILF2, INTS1, TMC1, STBD1, NFIC, CDC73, TMPO,
AFG2B, LUC7L2, STAG1, MED4, NEK9, HNRNPD, BANF1, PNN, CDKN2AIP, XRN2, PFN1, YY1, NOLC1, DRG1, DDX41, VSIG8, CAND1, RPS24, TUBA4A, PATJ, CHERP, PSMC1, COPS6, NIBAN2, RFC5,
RPL31, SNRNP200, TUBGCP2, NCOR2, RO60, H3-4, EXOC4, SNRNP40, PRPF8, SLC25A5, ANKFY1, G3BP1, NSUN5, PACS1, RTRAF, DNAJC10, TRIM28, RPL8, ALYREF, EXOC2, SEC31B, HNRNPAB, CSTF3, DDX23, SNW1,
EHD4, HIP1R, ARF4, DDX21, RPS6KA4, MDH2, NAP1L4, RBM28, METTL13, TBC1D2B, ANAPC1, SNRPC, ILF3, HDAC2, U2SURP, RING1, MLH1, SYNCRIP, WDR33, H4C6, LANCL1, SNRPB, TAF9, TUBA3E, KHSRP,
THRAP3, RCN2, UBA5, NCSTN, TEAD1, HNRNPK, NUP210, NBR1, RPL13A, PRPF19, CTSA, CPSF4, SRRM1, HNRNPA1, SEC24C, DOK7, WDR62, IQGAP1, DAZAP1, PLOD1, CAPZA1, XRCC5, ESRRA, TRIP13, H2BC21,
HELLS, PDIA6, ATG4B, RPLP0, KRT13, GNA14, AGL, EXOSC3, IK, RAB11FIP5, PALS1, CDC27, DDX46, SEPTIN7, KRT1, HSPA1B, TUBA1C, VASP, EEF1B2, SEC23A, AMOTL2, ACTL6A, MCCC2, EIF3H, NR2C2,
PDIA3, TAF15, KIF21A, HBS1L, PUF60, TOP1, CDK2, MLKL, KRT2, PKP3, POLR1C, EIF2AK2, KYAT3, KRT31, SMARCC1, TARDBP, HNRNPF, RCOR1, DAP3, CLTCL1, PSMD13, DDX39B, DGAT2L7P, HNRNPUL1, NIPSNAP1,
EEF1G, DDX17, EIF4A3, PAK1, RPL15, TGM3, RPS19, KPNB1, RPL13, DDX3X, GSTP1, HNRNPA0, GABARAP, CDK3, RCBTB1, JUP, DDX19B, TUFM, SF3B4, TUBB, RPL7, TMEM160, PRPF38B, PUM2, EXOC7,
GATAD2A, EEF1A1, NDC80, MSH2, TNRC6B, RPS5, USP48, SNRNP27, PFN2, DHX15, RBM4B, RPL23A, AGO1, SMN2, RPS23, IPO9, SRP68, KRT80, SETX, ROCK2, KRT35, RPLP1, PSMC6, ACIN1, DEPDC7,
LIMS1, ETV6, KIF11, VRK1, SMARCC2, DSG1, SUMO2, NCBP1, PARVA, AURKA, TRA2A, HNRNPL, G3BP2, HSPE1, PRMT1, PAIP2, HADHB, FIP1L1, EIF2S2, LYAR, HTATSF1, SND1, LIN7A, LDLRAP1, SMARCD1,
DHX9, NIPBL, SRSF5, EIF2S3, TRIM21, HSPA1L, RFC1, RPS14, PLK1, RPL12, ARHGEF1, PFKP, DLST, SHOC2, EEFSEC, SF3A3, PHB2, STRAP, RAD21, KRT85, MTA2, TSLIG3A, ATG3, RSL1D1, SNRPD3,
BRD7, UBE2Q1, SUPV3L1, CHEK1, YTHDC2, PRDX1, KTI12, RBM39, EIF3G, RBM15, BUB1B, PABPC4, CANX, RANGAP1, AP3B1, RELB, CDK12, EIF5B, RPL11, FLG2, HACD3, PRKDC, WDR77, AP1B1, CPSF3,
RPL27, RPL5, SF3B3, NUDT1, UBE2M, HNRNPA2B1, KIF4A, MRE11, DDX1, POGZ, PSMC5, TTK, STRBP, NBN, PAXIP1, FTO, KRT5, UPF1, CHTOP, ZNF638, POLE, PWP1, PRPF6, MYBBP1A, DOK1,
KARS1, SDHA, CAD, ORC3, RPS13, NUCLEOLIN, H1-2, RBBP7, TIA1, NACC1, GRWD1, PDLIM7, THOC2, RBM14, DNAJA1, TUBB3, SRSF7, ESRRB, ARID1B, MORF4L1, CKAP4, ACTA2, ENO2, DHX8, HNRNPDL,
SCYL2, SMARCB1, AHSA1, KRT3, SNRPG, RPLP2, ANXA7, TP53BP1, ZNF212, RPS9, SF3B2, YWHAZ, CCT4, AFG2A, PTBP1, HSPH1, MVP, RAD18, RPS4X, PKN2, NPM1, ANK2, ARHGEF2, SFPQ, C1QBP,
CDSN, SRSF10, KIFBP, KRT71, PKM, AGO2, RPL35A, ATG16L1, LGALS3BP, HSPB1, PSMD1, KRT14, UBA52, CPSF6, PARVB, RBBP5, RPL19, DSP, RPS7, SART1, RBM34, TLN1, NFKB2, DIAPH1, ABCF3,
DCTN2, PARP4, BTAF1, EHD1, PAICS, RNF2, CAPG, GTF3C4, GEMIN4, API5, H2BC13, COPG2, TBL1XR1, SPTBN1, GSPT1, AZGP1, CCT7, H2AC4, IGF2BP3, PSMC3, ARFGEF2, TRAP1, BZW1, SNUPN, NAP1L1,
EXOC3, FYTTD1, KEAP1, WIZ, GABARAPL2, GTF3C2, HNRNPR, MAP2K3, BCLAF1, HSPA4, COPS5, BCAS2, DNM1L, DDX42, RPL7A, CDC16, BCL7C, LMNA, YWHAE, SEC23B, CDK1, NRF1, RBM17, CHD4, HDLBP,
PRDX6, DHX30, YWHAG, KRT33B, ENO1, PPP1CA, MPDZ, LRRC15, RPS25, CTTN, SRP54, ATP6V1G2, SMARCA2, KRT78, RUVBL1, CCT3, PRDX2, SNRPD2, ALB, PHB1, CARM1, TRIM45, RPS8, CPSF2, COPB1,
RANBP2, ARAP1, WBP2, EBNA1BP2, RUVBL2, ABCF1, HNRNPH3, CHD1L, UBL4A, SRSF3, TFG, NONO, MAP2K7, H3C2, ARCN1, PPP2R1B, KRT82, GTF2I, DNAJC13, UNC80, HSPA7, NUDT21, HSPA9, PSMD3, CCT2,
KRT9, HSPA12A, EIF2S1, PRPF40A, TTBK2, SRSF6, RPS3, NIPSNAP2, NR2F6, ELAVL1, EPAS1, SLC25A3

Gene set: DPF2
D4, zinc and double PHD fingers family 2. The protein encoded by this gene is a member of the d4 domain family, characterized by a zinc finger-like structural motif. This protein functions as a transcription factor which is necessary for the apoptotic response following deprivation of survival factors. It likely serves a regulatory role in rapid hematopoietic cell growth and turnover. This gene is considered a candidate gene for multiple endocrine neoplasia type I, an inherited cancer syndrome involving multiple parathyroid, enteropancreatic, and pituitary tumors. [provided by RefSeq, Jul 2008] (NCBI Entrez Gene Database, 5977)
Link: http://www.ncbi.nlm.nih.gov/gene/5977
